Organism: Danio rerio
Source: Gene Ontology annotations
Aspect: biological process
Evidence codes: IBA biological aspect of ancestor; IEA electronic annotation; ISS sequence or structural similarity

Genes annotated directly (3):
- ak1 (adenylate kinase 1): involved in, IEA
- ak3 (adenylate kinase 3): involved in, IBA
- nme3 (NME/NM23 nucleoside diphosphate kinase 3): involved in, ISS

Further genes annotated to more specific terms (26):
uckl1a, uck2b, si:ch211-243j20.2, nme6, uck1, si:dkey-21c1.4, nme4, ctps1a, impdh1a, nme5, atp5f1e, uck2a, nme2a, uckl1b, ctps1b, atp5f1c, si:ch211-140m22.7, mrpl24, nme9, impdh2, mt-atp8, impdh1b, nme7, si:dkey-22n8.3, atp5mf,
nme2b.1

GO term: nucleoside triphosphate biosynthetic process
The chemical reactions and pathways resulting in the formation of a nucleoside triphosphate, a compound consisting of a nucleobase linked to a deoxyribose or ribose sugar esterified with triphosphate on the sugar.
Identifier: GO:0009142
Synonyms: nucleoside triphosphate anabolism; nucleoside triphosphate biosynthesis; nucleoside triphosphate formation; nucleoside triphosphate synthesis
Parent terms: is a biosynthetic process; is a nucleoside triphosphate metabolic process
Child terms with annotated genes: GTP biosynthetic process (11); UTP biosynthetic process (8); CTP biosynthetic process (16); ATP biosynthetic process (8)
